# succinate-CoA ligase complex (ADP-forming)

Organism: Xenopus tropicalis
Source: Gene Ontology annotations
Aspect: cellular component
Evidence codes: IBA biological aspect of ancestor

A heterodimeric enzyme complex, composed of an alpha and beta chain, most usually found in (but not limited to) bacteria. Functions in the TCA cycle, hydrolyzing succinyl-CoA into succinate and CoA, thereby forming ATP.

Genes annotated directly (1):
- suclg1 (succinate-CoA ligase, alpha subunit): part of, IBA

Identifier: GO:0009361
Synonyms: succinyl-CoA synthetase, ADP-forming
Parent terms: is a succinate-CoA ligase complex
